# proteasomal protein catabolic process

Organism: Bos taurus
Source: Gene Ontology annotations
Aspect: biological process
Further genes annotated only to more specific terms: 319
Evidence codes: IBA biological aspect of ancestor; IEA electronic annotation; ISS sequence or structural similarity

The chemical reactions and pathways resulting in the breakdown of a protein or peptide by hydrolysis of its peptide bonds that is mediated by the proteasome.

Genes annotated directly (4):
- NR1D1 (nuclear receptor subfamily 1 group D member 1): involved in, ISS
- PRPF19 (pre-mRNA processing factor 19): involved in, ISS; IEA
- DDI1 (DNA damage inducible 1 homolog 1): involved in, IBA; IEA; ISS
- VCP (valosin containing protein): involved in, IEA; ISS

Genes annotated directly: involved in, IEA (15):
- DERL1 (derlin 1)
- PSMB4 (proteasome 20S subunit beta 4)
- FAF2 (Fas associated factor family member 2)
- MARCHF6 (membrane associated ring-CH-type finger 6)
- PMAIP1 (phorbol-12-myristate-13-acetate-induced protein 1)
- PSMB5 (proteasome 20S subunit beta 5)
- PSMA1 (proteasome 20S subunit alpha 1)
- PSMB7 (proteasome 20S subunit beta 7)
- DTX4 (deltex E3 ubiquitin ligase 4)
- PSMB2 (proteasome 20S subunit beta 2)
- PSMA6 (proteasome 20S subunit alpha 6)
- BAG6 (BAG cochaperone 6)
- PSMB1 (proteasome 20S subunit beta 1)
- PSMA5 (proteasome 20S subunit alpha 5)
- NUB1 (negative regulator of ubiquitin like proteins 1)

Identifier: GO:0010498
Synonyms: proteasome-mediated protein catabolic process; proteasome-mediated protein catabolism
Parent terms: is a protein catabolic process
Child terms with annotated genes: proteasomal ubiquitin-independent protein catabolic process (3); ERAD pathway (77); proteasome-mediated ubiquitin-dependent protein catabolic process (270)
